Organism: Macaca mulatta
Source: Gene Ontology annotations
Aspect: biological process
Evidence codes: IBA biological aspect of ancestor; IEA electronic annotation

Genes annotated directly (3):
- FRRS1L (ferric chelate reductase 1 like): involved in, IBA; IEA
- FYN (FYN proto-oncogene, Src family tyrosine kinase): involved in, IEA
- PRNP (prion protein): involved in, IEA; IBA

Further genes annotated to more specific terms (5):
ADRB2, EPHB2, FOLH1, NECAB2, SHANK3

GO term: regulation of glutamate receptor signaling pathway
Any process that modulates the frequency, rate or extent of glutamate receptor signaling pathway.
Identifier: GO:1900449
Synonyms: regulation of glutamate signaling pathway; regulation of glutamate signalling pathway
Parent terms: is a regulation of signal transduction
Regulates: regulates glutamate receptor signaling pathway
Child terms with annotated genes: negative regulation of glutamate receptor signaling pathway (1); positive regulation of glutamate receptor signaling pathway (6)
